Gene list: Amacrine cell - Eye
Species: Homo sapiens
Database: Enrichr library HuBMAP ASCTplusB augmented 2022
Set type: marker genes of a cell type
Resource: https://hubmapconsortium.github.io/ccf-asct-reporter/

Genes (110):
FXR2, LITAF, TMC2, BEST3, SLC6A9, ACBD7, NRK, RP11-83M16.4, COL16A1, NTNG2, RP11-80H18.3, PAK5, LSM12P1, JDP2, PLEKHH3, TAFA2, NSG1, BCRP9, GRM3, PRRT3, SLC5A7, MZF1, LTBP1, IGFALS, ARFGAP1,
MAPRE3, P3H2, IRX2, FBLN1, PIP5K1C, RPL14, SAR1A, RPL31, TPD52L1, FGFRL1, ADAMTS12, ERG28, CUTA, BCO1, BRINP1, C1QL1, HAPLN1, DCX, C1QL2, NRXN2, TTLL9, CALB1, CTD-2275D10.2, RAB38, SFRP5,
ASAP3, AC007326.1, AMD1P4, RPS19, TFAP2A, ANGPT4, CFAP206, PRR35, TFAP2C, SYT16, ALOX15, COL4A6, RPL7, ZNF90P1, GAD2, TMEM175, CHRM5, GAD1, LTBP3, SVEP1, APELA, OTOP3, MXRA5Y, ASB4, CCDC150,
RP11-849H4.2, D2HGDH, UTS2R, NDNF, C6orf163, RPS6, SMOC1, GM2A, CC2D2B, XKR5, HTR1E, RPL32P29, WNT5A, AMZ2P2, PKD1, RPL15, TFAP2B, MAGEA11, MXRA5, SCN11A, ROR1, AL049829.1, LAYN, CTCFL, IRX1,
FBF1, TBX4, B3GNT9, CRTC1, SART1, SNX21, EIF3L, COL21A1, FAM3C2P, SCGN
